Organism: Homo sapiens
Source: Harmonizome dataset TISSUES Curated Tissue Protein Expression Evidence Scores
Set type: tissue
Association: protein-tissue associations by integrating evidence from manual literature curation
Measurement: association by literature curation

Genes (516):
YWHAB, NHERF1, BCR, CD68, F11R, ZYX, TMEM40, MSN, CHMP2A, EHD3, HSPB1, CAT, COG3, GP9, S100A4, CARD9, PRMT5, LTBP1, STIM1, MTDH, TRIP10, SRP68, CSNK2A1, COPB2, SRC,
ETF1, DIAPH1, TAGLN2, MAP2K2, AGFG1, SMS, RAB14, STXBP5, ATL1, ITPKB, ADRA2A, CLU, YWHAQ, WAS, CALU, P2RX1, PPP1CA, SUGT1, PSMD12, PPP1R14A, UBE2G1, GRK2, ARPC1A, PLA2G4A, ASAH1,
CAP1, ANK1, DNAJC5, NCK2, UBA7, ABCF1, MAP3K7, HDGF, TMX1, IRS2, PRDX6, DOCK10, FHL1, LYPLAL1, PTPN12, EIF4H, RCHY1, FRMD4B, HLA-A, UTY, MAP3K5, FHOD1, LIMS1, IVD, USP24,
CTSA, YWHAZ, ISL1, SHC2, SCFD1, ACTB, HUWE1, MAVS, HSPE1, LYN, PTDSS2, ESYT1, PDCD10, RAB31, VCP, PGM2, CD2AP, ARHGEF2, LIMA1, PKM, CAPZB, HSP90AB1, DDX18, SHANK3, BCKDHA,
TREML1, ERBIN, MAPK14, FYB1, CD63, DBI, CERS2, DBN1, MAPK1, TJP2, CDS2, SNTB1, DNM1, STARD3NL, KRT12, HADHB, RUVBL2, RHOA, SORD, SBDS, THBS1, EIF4G3, GAPDH, CAPN2, STK10,
PPME1, PRKCA, TMBIM1, LAT, HSPD1, CASS4, ITGA6, JPT1, LPIN2, PSMD5, ERP44, ZNF185, SYAP1, TNS1, BNIP2, CAPZA2, TBXA2R, PRKAB1, SPTB, PTK2B, KALRN, EIF4G1, SLC6A4, RPN2, PRKAR2A,
EIF4G2, MYCBP, CXCL5, OSBP, CGN, SEPTIN5, SEPTIN6, TJAP1, FKBP1A, CD9, VPS4B, VASP, NCAPG, FYN, HTT, ABLIM1, PRKCD, CCDC6, ARPC3, ABI1, YWHAG, MAPRE2, PTGES3, ATP8A1, RAP2B,
RALA, SYTL4, CCT4, RTN1, ARHGAP1, UBASH3B, KIF13B, PRR4, KRT1, NAPA, CTTN, BAG6, SNORA29, DDTL, TPM4, CLIP2, EHD1, CLASP1, EIF2S3, TBXAS1, RSU1, CLPTM1, NPHS1, TTR, GMIP,
HYOU1, HPS4, TMEM109, P4HB, PNP, TC2N, GP1BA, FGB, MTSS1, GLB1, CTSD, ACBD3, SELP, FLNA, MYO18B, RAB27B, ZW10, AHSG, PLOD2, P2RY1, COPS3, PRRC2A, GAS2L1, SEC13, ABLIM3,
PDLIM7, SLA, FLII, ECE1, CD226, NEK2, TM9SF4, ARHGAP6, CCNY, WDR1, ITGA2, CANX, IFT81, HSP90B1, RAN, SERPINA1, TSC22D4, GLDC, CLIC4, VDAC1, ECH1, SNAP23, PRKCB, RAPGEF2, YWHAE,
SPN, ACTN1, VCL, PEAR1, CCT2, NOS3, IL6ST, TOMM70, BTK, RAB6A, KSR1, ANKRD12, GSTP1, MAGED2, DCTN2, NCK1, DCXR, TMEM245, RARS1, RAB32, NSFL1C, MYO9B, RALBP1, PPID, SERPINC1,
C3, TIMP1, EIF4ENIF1, ACTG1, PDE3A, CCT6A, TBC1D5, TRPC6, PRKAR1A, RAB37, VDAC2, HINT1, OSBPL3, DMTN, AP3D1, UBE4A, LY6G6D, G6PD, HTR2A, DBNL, PDHA1, YWHAH, STX7, NCKIPSD, MARK2,
PTGS1, PFKL, PPIA, DNM1L, PLA2G4C, MICALL2, APP, NAGK, STK39, ACSS2, CYB5R1, PTPN7, PDCD5, GRAP2, CTIF, TSC1, PDLIM1, MAPK13, NPLOC4, AP3B1, GIT1, ATP5PO, MLC1, SCARF1, DYNLRB1,
VAPB, BOLA2B, SLC9A1, PPBP, COASY, LRMDA, LSM14A, ASAP2, ME2, PPP1R12A, FERMT3, RGS18, C9, MINK1, ALB, PGRMC1, SEMA4D, PAK2, FCER1G, SCAMP2, ABHD16A, SLC18A2, PRKAA1, DAD1, SAMHD1,
TLN1, GNG5, CARHSP1, SYK, MYH9, SEPTIN11, NRBP1, GSN, ALDOA, ANKS1A, PELO, APRT, SLC39A7, TUFM, VWF, ITGB3, FGG, PCDHB16, ERO1B, EIF2B5, BOLA2, CD36, FGA, SERPINB1, HSP90AA1,
DSTN, DOK1, CLTC, ARL6IP5, HPSE, ZC3HAV1, FGD3, CAVIN2, EMD, ASAP1, APOA1, AMPD2, MOB1A, CAMK1, FLNC, GATB, S100A6, CNN2, DTD1, ZDHHC8, ALAD, EIF5B, SORT1, SNX17, NDUFA11,
TAOK1, RAB11B, RPS14, SUSD1, PSMC2, SULT1A4, UBE2V2, TKT, YARS1, TMSB15A, PRKCSH, IFI35, REPS1, EBAG9, SCRN1, EIF4EBP1, TMEM258, CDKN2D, MTHFD1, DOK3, SYNRG, PDE4D, SH3GL1, GBF1, FBXL20,
PPP1R2, AP1M1, TNIK, COG5, CMTM6, PRG4, MIF, DDT, EEF1G, MAP3K2, LCP2, TXNL1, GP5, RASA3, PYGB, PSMD11, ARPC5, COTL1, CDC42EP1, SVIL, ARHGEF12, HBA1, ADCY6, CD151, PDIA3,
TGFB1, SEBOX, GP1BB, PDAP1, SEPTIN2, SEC22B, PPP1CB, PPA2, ANKIB1, SULT1A3, LMAN1, SNX3, MMRN1, LASP1, MPIG6B, ADAM10, ARHGAP35, RAB1A, RAP1B, SKIC2, VAMP3, MATK, FAAH, RAP1A, ADD3,
RAB11A, LGALS1, MYLK, CFL1, LY6G6F, UBE2K, MAP1B, GPD2, ATP2A3, ADD1, EXOC1, HBA2, ANXA3, TUBA4A, TST, RETREG2, CD109, IQGAP2, CTPS1, SRGAP3, ENDOD1, MAP4, MYO18A, EPS15, PDLIM5,
PCDHA2, OSTF1, SPTBN1, RABEP1, FARSA, EMILIN1, ARPC2, F5, RAB3GAP2, TPM3, EIF3D, ACLY, TUBB1, IPO7, PSEN1, MANF

Gene set: blood plasma
The fluid portion of the blood in which the particulate components are suspended. (BRENDA Tissue and Enzyme Source Ontology, BTO_0000131)
